microRNA set: DIS3L2
Species: Homo sapiens
Database: miEAA, NPInter mature

microRNAs (24):
- hsa-miR-1-3p
- hsa-miR-1237-3p
- hsa-miR-1255a
- hsa-miR-1255b-5p
- hsa-miR-138-2-3p
- hsa-miR-148a-3p
- hsa-miR-206
- hsa-miR-26b-3p
- hsa-miR-29a-3p
- hsa-miR-29b-2-5p
- hsa-miR-29c-3p
- hsa-miR-3128
- hsa-miR-3138
- hsa-miR-3183
- hsa-miR-4255
- hsa-miR-4308
- hsa-miR-4326
- hsa-miR-492
- hsa-miR-494-3p
- hsa-miR-498-5p
- hsa-miR-500a-3p
- hsa-miR-507
- hsa-miR-607
- hsa-miR-642a-5p
